Myotis macrodactylus: curated Gene Ontology annotations
Source: UniProt-GOA
Evidence codes: ISS sequence or structural similarity

mitochondrial inner membrane (cellular component, GO:0005743)
- MT-CYB (Cytochrome b): located in, ISS
